Organism: Homo sapiens
Source: Enrichr library PFOCR Pathways 2023
Set type: genes read from a pathway figure of a published paper
Resource: https://pfocr.wikipathways.org/

Genes (9):
- CLTC (clathrin heavy chain)
- DNM2 (dynamin 2)
- DNM3 (dynamin 3)
- FYN (FYN proto-oncogene, Src family tyrosine kinase)
- NAPA (NSF attachment protein alpha)
- NSF (N-ethylmaleimide sensitive factor, vesicle fusing ATPase)
- PCLO (piccolo presynaptic cytomatrix protein)
- UNC13C (unc-13 homolog C)
- VAMP2 (vesicle associated membrane protein 2)

Gene set: PMC6944231 F5
Study: PMC6944231
